Regulator: ID4 (inhibitor of DNA binding 4)
Species: Homo sapiens
Database: RegNetwork

Targets (6):
SOX2 MYOD1 ID3 BRCA1 HES1 TCF4
